Zfp597 (zinc finger protein 597)
Mus musculus, DoRothEA, low-confidence levels D and E

Confidence scale: A (highest, curated) to E (lowest, predicted from motifs or co-expression)

Confidence E, positive mode of regulation (73):
Abhd13 Bag5 Bloc1s6 Brap Ccdc32 Ccnj Ccnt1 Cdkn2aip Cnot7 D16Ertd472e Dcp1a Ddx20 Dis3 Dnttip2 Ecd Eif5 Exoc8 Fbxo28 Fbxo33 Ggnbp2 Haus2 Hspa14 Ice1 Kbtbd8 Mis12
Mphosph10 Msl2 Mtrr Mynn Nifk Nkapd1 Qtrt2 Riok2 Rmp64 Senp2 Sirt1 Slc25a32 Slc30a5 Snip1 Taf4b Tbp Tgds Thap12 Thumpd1 Thumpd3 Tox4 Tra2b Trmt5 Txlng Unc50
Uspl1 Utp15 Utp23 Utp3 Vcpip1 Vezf1 Xpo4 Yrdc Ythdf1 Ythdf3 Zbtb11 Zbtb6 Zcchc3 Zfp12 Zfp24 Zfp263 Zfp281 Zfp322a Zfp507 Zfp65 Zfp78 Zfy1 Zfy2
